Gene set: paget
Species: Homo sapiens
Database: Harmonizome dataset GeneRIF Biological Term Annotations
Set type: biological term
Association: gene-biological term associations from literature-supported statements describing functions of genes
Measurement: association by literature curation

Genes (16):
DKK1, ERBB2, ESR1, GNE, KRT19, KRT7, MAP2K4, MAP4K1, MKI67, NR2C2, SOST, SQSTM1, TNFRSF11B, TP63, TUBB3, VCP
